Highly expressed in Trabecular meshwork cell eye
Rattus norvegicus, miEAA, Cellular miRNAome Highly expressed mature

microRNAs (7):
- rno-let-7c-5p
- rno-let-7f-5p
- rno-miR-100-5p
- rno-miR-21-5p
- rno-miR-22-3p
- rno-miR-222-3p
- rno-miR-92a-3p
